Gene list: TG(24:1(15Z)/16:1(9Z)/20:4(8Z,11Z,14Z,17Z))
Species: Homo sapiens
Database: Harmonizome dataset HMDB Metabolites of Enzymes
Link: http://www.hmdb.ca/metabolites/HMDB52056
Set type: metabolite
Association: protein-metabolite associations by manual literature curation
Measurement: association by literature curation

Genes (34):
CD36 MOGAT1 LIPE PLB1 LIPC CPT1A CEL P4HB LIPF CETP APOE LIPG MGLL CPT2 PNPLA3 PNLIPRP2 APOA1 APOA5 SLC27A1 APOA4 DGAT2 LPL PNLIP APOB PNLIPRP1
MOGAT3 APOC3 CPT1B DGAT1 MTTP LIPA CES1 MOGAT2 PNPLA4
